# SB-627772-A

Organism: Homo sapiens
Source: Probes & Drugs

Targets (4):
- GSK3B (glycogen synthase kinase 3 beta): inhibitor; biochemical pActivity 7.77
- CDKL5 (cyclin dependent kinase like 5): inhibitor; biochemical pActivity 8.34
- CDK16 (cyclin dependent kinase 16): inhibitor; biochemical pActivity 5.73
- GSK3A (glycogen synthase kinase 3 alpha): inhibitor; biochemical pActivity 8.21
